# WNT3A

Organism: Homo sapiens
Source: Enrichr library BioPlex 2017
Set type: proteins that physically interact with the named protein or belong to its complex
Resource: http://bioplex.hms.harvard.edu/

Genes (11):
- CANX (calnexin)
- FEM1B (fem-1 homolog B)
- PPP2R1B (protein phosphatase 2 scaffold subunit Abeta)
- PPP2R2D (protein phosphatase 2 regulatory subunit Bdelta)
- PPP2R5A (protein phosphatase 2 regulatory subunit B'alpha)
- PPP2R5B (protein phosphatase 2 regulatory subunit B'beta)
- PPP2R5D (protein phosphatase 2 regulatory subunit B'delta)
- PPP2R5E (protein phosphatase 2 regulatory subunit B'epsilon)
- SDF2L1 (stromal cell derived factor 2 like 1)
- TRAF2 (TNF receptor associated factor 2)
- WNT3 (Wnt family member 3)
